Organism: Saccharomyces cerevisiae S288C
Source: Gene Ontology annotations
Aspect: biological process
Evidence codes: IBA biological aspect of ancestor; IDA direct assay; IEA electronic annotation

Genes annotated directly (2):
- KRE33 (ribosome biosynthesis protein KRE33): involved in, IDA PMID:38613394; IBA; IEA
- TAN1: involved in, IDA PMID:38613394

GO term: tRNA acetylation
The modification of tRNA structure by addition of an acetyl group to tRNA. An acetyl group is CH3CO-, derived from acetic [ethanoic] acid.
Identifier: GO:0051391
Parent terms: is a tRNA modification; is a RNA acetylation
